Organism: Rattus norvegicus
Source: Gene Ontology annotations
Aspect: biological process
Further genes annotated only to more specific terms: 370
Evidence codes: IBA biological aspect of ancestor; IEA electronic annotation; ISO sequence orthology; ISS sequence or structural similarity

Genes annotated directly (7):
- Myc (MYC proto-oncogene, bHLH transcription factor): involved in, ISS; ISO
- Cenpt (centromere protein T): involved in, ISS; ISO
- Mre11 (MRE11 double strand break repair nuclease): acts upstream of or within, ISO | involved in, ISO
- Banf1 (barrier to autointegration nuclear assembly factor 1): involved in, IBA
- Banf2 (BANF family member 2): involved in, IBA
- Cenpw (centromere protein W): involved in, ISS; ISO
- Rad50 (RAD50 double strand break repair protein): acts upstream of or within, ISO | involved in, IEA

Genes annotated directly: acts upstream of or within, ISO (22):
- Apc (APC regulator of WNT signaling pathway)
- Asb7 (ankyrin repeat and SOCS box-containing 7)
- Atr (ATR checkpoint kinase)
- Blm (BLM RecQ like helicase)
- Bnc1 (basonuclin zinc finger protein 1)
- Brca2 (BRCA2, DNA repair associated)
- Ctc1 (CST telomere replication complex component 1)
- Dclre1c (DNA cross-link repair 1C)
- Ercc1 (ERCC excision repair 1, endonuclease non-catalytic subunit)
- H2bc1 (H2B clustered histone 1)
- Itpa (inosine triphosphatase)
- Lig4 (DNA ligase 4)
- Nudt16 (nudix hydrolase 16)
- Pelo (pelota mRNA surveillance and ribosome rescue factor)
- Pot1 (protection of telomeres 1)
- Rad51d (RAD51 paralog D)
- Rad54l (RAD54 like)
- Rpa1 (replication protein A1)
- Sfpq (splicing factor proline and glutamine rich)
- Tp53 (tumor protein p53)
- Zfp830 (zinc finger protein 830)
- Zmpste24 (zinc metallopeptidase STE24)

Genes annotated directly: involved in, IEA (14):
- Wapl (WAPL cohesin release factor)
- Haspin (histone H3 associated protein kinase)
- H2al3 (H2A.L variant histone 3)
- Smc4 (structural maintenance of chromosomes 4)
- Smchd1 (structural maintenance of chromosomes flexible hinge domain containing 1)
- Ino80 (INO80 complex ATPase subunit)
- Smc5 (structural maintenance of chromosomes 5)
- Prm2 (protamine 2)
- Smc1b (structural maintenance of chromosomes 1B)
- Smc1a (structural maintenance of chromosomes 1A)
- Pttg1 (PTTG1 regulator of sister chromatid separation, securin)
- Terf1 (telomeric repeat binding factor 1)
- Smc3 (structural maintenance of chromosomes 3)
- Smc2 (structural maintenance of chromosomes 2)

Genes annotated directly: involved in, IEA; ISO (6):
Cdca8, Gem, Gtf2b, Nppc, Rb1, Topbp1

Genes annotated directly: involved in, ISO (4):
- Cip2a (cellular inhibitor of PP2A)
- Npr2 (natriuretic peptide receptor 2)
- Pum2 (pumilio RNA-binding family member 2)
- Yy1 (YY1 transcription factor)

GO term: chromosome organization
A process that is carried out at the cellular level that results in the assembly, arrangement of constituent parts, or disassembly of chromosomes, structures composed of a very long molecule of DNA and associated proteins that carries hereditary information. This term covers covalent modifications at the molecular level as well as spatial relationships among the major components of a chromosome.
Identifier: GO:0051276
Synonyms: chromosome organisation; DNA condensation
Parent terms: is a organelle organization
Child terms with annotated genes: sister chromatid segregation (143); transcription-dependent tethering of RNA polymerase II gene DNA at nuclear periphery (8); sister chromatid cohesion (45); chromosome condensation (41); telomere organization (97); maintenance of DNA repeat elements (5); kinetochore organization (31); chromosome organization involved in meiotic cell cycle (79); synaptonemal complex organization (31); DNA conformation change (22); broken chromosome clustering (2)
